Phenotype: organism osmotic stress hypersensitive
Species: Caenorhabditis elegans
Database: WormBase phenotype annotations
Description: Animals exhibit hypersensitivty to osmotic stress compared to that observed in control animals.
Identifier: WBPhenotype:0002281
Parent terms: is a organism osmotic stress response variant

Genes whose perturbation gives this phenotype (7):
- aak-2 (5'-AMP-activated protein kinase catalytic subunit alpha-2): (allele) WBPaper00032396
- gck-3 (Germinal center kinase 3): (RNAi) WBPaper00030813
- gsy-1 (Glycogen): (RNAi) WBPaper00062424
- K08H10.17: (allele) WBPaper00062379
- lea-1 (Plant Late Embryo Abundant (LEA) related): (allele) WBPaper00062379
- pygl-1 (Alpha-1,4 glucan phosphorylase): (RNAi) WBPaper00062424
- wnk-1 (Serine/threonine-protein kinase WNK): (RNAi) WBPaper00030813
